Organism: Homo sapiens
Source: Harmonizome dataset Pathway Commons Protein-Protein Interactions
Set type: interacting protein
Association: protein-protein associations from low-throughput or high-throughput protein-protein interaction data
Measurement: association by data aggregation

Genes (275):
AARSD1, ABLIM1, ABLIM3, ACTA1, ACTA2, ACTB, ACTBL2, ACTC1, ACTG1, ACTG2, ACTN1, ACTN4, ACTR2, ACTR3, ACTR3B, AGFG1, ANXA2, ANXA6, AP2A1, AP2B1, AP2M1, AP2S1, ARPC2, ARPC3, ARPC4,
ARPC5, ARPC5L, ATAD3A, ATP5F1A, BCLAF1, CALR, CALU, CAMK2D, CAPZB, CBLB, CBR1, CCM2L, CD59, CDC42, CFL1, CFL2, CNDP2, CORO1B, CORO1C, CTTN, DAPK3, DBN1, DDX39B, DDX5, DDX6,
DHX9, DLD, DLST, DNAJA2, DST, DUT, DYNLL1, EEF1A1, EEF1G, EEF2, EGFR, EIF4A1, EIF4A3, ELAVL1, EPPK1, EXOC7, FLII, FLNA, FLNB, FSCN1, GMFB, GON7, GRB2, GRWD1, GSN,
GSTM1, GSTM3, GSTP1, H2AC19, H2BC9, H3C2, H4C6, HACD3, HADHB, HNRNPA1, HNRNPA2B1, HNRNPF, HNRNPH1, HNRNPH2, HNRNPK, HNRNPU, HSP90AB1, HSPA1L, HSPA5, HSPA8, HSPB1, HSPD1, HTRA1, HTT, ILF3,
IMPDH2, INPP5D, INPP5J, INPP5K, INPPL1, IPO7, IQGAP1, ITPR3, KRT17, KRT18, KRT7, KRT8, LIMA1, LMNA, LMO7, LRRFIP2, LUC7L2, LUZP1, MATR3, MPRIP, MTR, MYH10, MYH14, MYH9, MYL12A,
MYL6, MYO18A, MYO1A, MYO1B, MYO1C, MYO3B, MYO6, NEXN, NONO, NPM1, NRF1, NUCLEOLIN, OLA1, PABPC1, PACSIN1, PAWR, PCMT1, PDCD6, PDLIM7, PFN1, PFN2, PFN3, PHGDH, PIK3C2A, PIK3C2B,
PIK3C2G, PIK3CA, PIK3CB, PIK3CD, PIK3CG, PIK3R1, PIK3R2, PIK3R3, PIK3R5, PIK3R6, PIP4K2A, PIP4K2B, PIP5K1A, PIP5K1B, PIP5K1C, PKM, PLEC, PLS3, PPIA, PPP1CB, PPP1R12A, PPP1R9B, PPP2R1B, PPP3CA, PPP6R3,
PRDX1, PRKACA, PRKDC, PRMT5, PTBP1, PTPN11, RAC1, RAC2, RACGAP1, RAI14, RBBP7, RCC2, RHOU, RPL10, RPL12, RPL18, RPL18A, RPL21, RPL23, RPL23A, RPL24, RPL26, RPL27, RPL27A, RPL3,
RPL30, RPL31, RPL35A, RPL36, RPL4, RPL7, RPLP2, RPS11, RPS13, RPS14, RPS15A, RPS16, RPS18, RPS20, RPS23, RPS25, RPS26, RPS28, RPS3, RPS3A, RPS5, RPS8, RPS9, RUVBL1, RUVBL2,
S100A6, SAFB2, SCIN, SERPINH1, SH3GL1, SH3GL3, SH3GLB1, SHC1, SHMT2, SLC25A3, SLC25A4, SMARCA5, SMU1, SNRPD2, SOS1, SPECC1, SPECC1L, SPTAN1, SPTBN1, SRP14, SRP9, SRSF10, SSBP1, SVIL, SYNJ1,
SYNPO, TAOK2, THG1L, THRAP3, TMOD3, TPD52L2, TPM1, TPM2, TPRKB, TRMT10A, TUBA1B, TUBA4A, TUBB, TUBB3, TUBB4B, TUFM, UACA, UBB, UBC, UGDH, VAV2, VAV3, WASL, WDR1, XRCC6

Set: ARPC1A
actin related protein 2/3 complex, subunit 1A, 41kDa. This gene encodes one of seven subunits of the human Arp2/3 protein complex. This subunit is a member of the SOP2 family of proteins and is most similar to the protein encoded by gene ARPC1B. The similarity between these two proteins suggests that they both may function as p41 subunit of the human Arp2/3 complex that has been implicated in the control of actin polymerization in cells. It is possible that the p41 subunit is involved in assembling and maintaining the structure of the Arp2/3 complex. Multiple versions of the p41 subunit may adapt the functions of the complex to different cell types or developmental stages. Alternatively spliced transcript variants encoding different isoforms have been found for this gene. [provided by RefSeq, Jul 2010] (NCBI Entrez Gene Database, 10552)
Link: http://www.ncbi.nlm.nih.gov/gene/10552
